Organism: Mus musculus
Source: Rat Genome Database Pathway Ontology annotations
Evidence codes: IEA electronic annotation; IEP expression pattern; ISO sequence orthology

Genes annotated directly (10):
- Htt (huntingtin): IEA from KEGG; ISO PMID:21163446; ISO PMID:26938440
- Meg3 (maternally expressed 3): ISO PMID:22202438
- Mir132 (microRNA 132): IEP PMID:21035445
- Mir22 (microRNA 22): IEP PMID:21035445
- Mir222 (microRNA 222): IEP PMID:21035445
- Mir29c (microRNA 29c): IEP PMID:21035445
- Mir448 (microRNA 448): IEP PMID:21035445
- Neat1 (nuclear paraspeckle assembly transcript 1 (non-protein coding)): ISO PMID:22202438
- Syne3 (spectrin repeat containing, nuclear envelope family member 3): ISO PMID:22202438
- Tug1 (taurine upregulated gene 1): ISO PMID:22202438

Genes annotated directly: IEA from KEGG (189):
Polr2l, Dnai1, Sdhb, Cltb, Apaf1, Polr2j, Tbpl1, Gnaq, Cycs, Ift57, Slc25a4, Atp5mc3, Dnai2, Ndufa1, Ndufa7, Ndufv2, Tgm2, Uqcrfs1, Bbc3, Vdac3, Cox6b2, mt-Co1, Cox8c, Atp5pd, Cyct,
Taf4b, Cox7c, Ucp1, Vdac2, Atp5f1e, Hip1, Ccdc17, Sdhd, mt-Atp6, Dlg4, Tbpl2, Cox7a2l, Ap2b1, Rest, Cox7b2, Creb5, Ndufc2, Ndufb3, Hdac1, Uqcrc2, Ndufb11, Cox6a2, Plcb2, Hdac2, Atp5f1c,
Ndufv1, Ndufs2, Cox5b, Cox8a, Ndufb9, Coxfa4, Ndufs6b, Ap2a2, Grm5, Polr2d, Atp5f1d, Cltc, Ndufs1, Ap2s1, Slc25a5, Uqcr10, Polr2g, Cox6c2, Creb3l2, Grin2b, Gm4459, Tbp, Ndufb5, Atp5f1b, Gm6293,
Ndufb4, Ndufa5, Itpr1, Cox4i2, Cox6c, Ndufa11b, Coxfa4l2, Dctn1, Grin1, Dnal1, mt-Cytb, Nrf1, Casp8, Polr2a, Bdnf, Uqcrb, Dctn4, Atp5mc2, Slc25a31, Cox4i1, Cox5a, Ndufs5, Grm1, Sdha, Bax,
Ndufa6, Uqcr11, Ndufv3, Gm10774, mt-Atp8, Dnali1, Plcb1, Trp53, Creb3l3, Sdhc, Atp5mc1, Cyc1, Polr2c, Ndufc1, Creb1, Cox6b1, Ndufs4, Ndufa3, Creb3l4, Ndufa12, Creb3l1, Ppargc1a, Vdac1, Casp3, Ndufs3,
Gpx1, Polr2f, Uqcrc1, Ap2a1, Creb3, Uqcrh, Plcb4, Polr2h, Gm6969, Cox7a1, Ep300, Polr2e, Rcor1, Ppid, Tfam, Cox7a2, Atp5f1a, mt-Co2, Ndufa9, Taf4, Gm13015, Plcb3, Sp1, Ndufa13, Hap1,
Ndufb4c, Dnal4, mt-Co3, Dctn2, Ndufab1, Casp9, Ndufa8, Ndufb6, Gm12251, Ndufa11, Ndufb10, Uqcrq, Polr2b, Dnah1, Sin3a, Ndufa2, Ndufb7, Clta, Sod1, Atp5pb, Dnah2, Ndufa10, Cox8b, Atp5pf, Crebbp,
Atp5po, Ap2m1, Ndufs6, Ndufb2, Pparg, Sod2, Ndufb8, Gm10053, Dnah3, Ndufb4b, Ndufs7, Ndufs8, Polr2i, Cox6a1

Pathway: Huntington's disease pathway
An autosomal dominant neurodegenerative disease manifesting in movement, cognitive and psychiatric disorders caused by the abnormal expansion of a polyglutamine (polyQ) stretch in the Huntingtin (HTT) protein. It mostly affects the caudate-putamen striatal neurons. Other areas are also affected and undergo a size reduction. HTT is thought to be involved in several cellular pathways. Its functions are overcome by the mutant protein mHTT.
Identifier: PW:0000017
Synonyms: HD pathway; Huntington's chorea pathway; Huntington disease pathway
Parent terms: is a polyglutamine repeat pathway
